# gga-miR-125b-5p

Organism: Gallus gallus
Source: miRDB v6.0
Method: targets predicted by MirTarget, scored from 50 to 100; a score above 80 is most likely real

Predicted targets, score 80 to 90 (77):
- PRDM1 (PR/SET domain 1)
- YWHAG (tyrosine 3-monooxygenase/tryptophan 5-monooxygenase activation protein gamma)
- RETREG3 (reticulophagy regulator family member 3)
- SMURF1 (SMAD specific E3 ubiquitin protein ligase 1)
- SLC35F5 (solute carrier family 35 member F5)
- PPAT (phosphoribosyl pyrophosphate amidotransferase)
- KCNK10 (potassium two pore domain channel subfamily K member 10)
- IGSF5 (immunoglobulin superfamily member 5)
- LOC416086 (monocarboxylate transporter 2-like)
- ANGPTL5 (angiopoietin like 5)
- MTMR6 (myotubularin related protein 6)
- TRMT1L (tRNA methyltransferase 1 like)
- CHDH (choline dehydrogenase)
- BCL2L14 (BCL2 like 14)
- PRSS35 (protease, serine 35)
- C6orf89 (C6orf89 homolog)
- RFXAP (regulatory factor X associated protein)
- IL17RA (interleukin 17 receptor A)
- MAMDC2 (MAM domain containing 2)
- ENTPD4 (ectonucleoside triphosphate diphosphohydrolase 4)
- MRPS17 (mitochondrial ribosomal protein S17)
- USP38 (ubiquitin specific peptidase 38)
- TMEM128 (transmembrane protein 128)
- RORA (RAR related orphan receptor A)
- CCNI2 (cyclin I family member 2)
- POLL (DNA polymerase lambda)
- PAFAH1B1 (platelet activating factor acetylhydrolase 1b regulatory subunit 1)
- KIAA1841 (KIAA1841)
- COQ3 (coenzyme Q3, methyltransferase)
- AREL1 (apoptosis resistant E3 ubiquitin protein ligase 1)
- TRIB2 (tribbles pseudokinase 2)
- TRPC4AP (transient receptor potential cation channel subfamily C member 4 associated protein)
- SMARCAL1 (SWI/SNF related, matrix associated, actin dependent regulator of chromatin, subfamily a like 1)
- DUSP7 (dual specificity phosphatase 7)
- LOC100859230 (putative cation exchanger C521.04c-like)
- GFUS (GDP-L-fucose synthase)
- FAM78B (family with sequence similarity 78 member B)
- NHLRC3 (NHL repeat containing 3)
- PPP2CA (protein phosphatase 2 catalytic subunit alpha)
- TMPRSS9 (transmembrane serine protease 9)
- TLE3 (transducin like enhancer of split 3)
- LGI2 (leucine rich repeat LGI family member 2)
- NR6A1 (nuclear receptor subfamily 6 group A member 1)
- TMEM38A (transmembrane protein 38A)
- EVA1A (eva-1 homolog A, regulator of programmed cell death)
- TRAF3IP2 (TRAF3 interacting protein 2)
- MFSD4B (major facilitator superfamily domain containing 4B)
- RASGEF1A (RasGEF domain family member 1A)
- CNNM2 (cyclin and CBS domain divalent metal cation transport mediator 2)
- PRR5L (proline rich 5 like)
- CXCR8 (C-X-C motif chemokine receptor 8)
- ADRA2C (adrenoceptor alpha 2C)
- TMEM161B (transmembrane protein 161B)
- RBM7 (RNA binding motif protein 7)
- ZNF609 (zinc finger protein 609)
- WDR1 (WD repeat domain 1)
- MEMO1 (mediator of cell motility 1)
- YME1L1 (YME1 like 1 ATPase)
- LIN28B (lin-28 homolog B)
- ANGEL1 (angel homolog 1)
- DENND6A (DENN domain containing 6A)
- ARHGAP20B (Rho GTPase activating protein 20B)
- LBH (LBH regulator of WNT signaling pathway)
- ENTPD2 (ectonucleoside triphosphate diphosphohydrolase 2)
- MSLNL (mesothelin-like)
- AVL9 (AVL9 cell migration associated)
- IL13RA1 (interleukin 13 receptor subunit alpha 1)
- MFSD9 (major facilitator superfamily domain containing 9)
- RFXANK (regulatory factor X associated ankyrin containing protein)
- KCNS3 (potassium voltage-gated channel modifier subfamily S member 3)
- UNC80 (unc-80 homolog, NALCN activator)
- ZNF518A (zinc finger protein 518A)
- ZSWIM5 (zinc finger SWIM-type containing 5)
- ATXN1 (ataxin 1)
- NRXN1 (neurexin 1)
- QSOX2 (quiescin sulfhydryl oxidase 2)
- STARD13 (StAR related lipid transfer domain containing 13)

Predicted targets, score 90 to 100 (55):
- TTPA (alpha tocopherol transfer protein)
- CDX2 (caudal type homeobox 2)
- GAS7 (growth arrest specific 7)
- RASGRF1 (Ras protein specific guanine nucleotide releasing factor 1)
- NIPA1 (non imprinted in Prader-Willi/Angelman syndrome 1)
- IER3IP1 (immediate early response 3 interacting protein 1)
- TMTC2 (transmembrane and tetratricopeptide repeat containing 2)
- PI4K2B (phosphatidylinositol 4-kinase type 2 beta)
- ABHD6 (abhydrolase domain containing 6)
- PRTG (protogenin)
- TSPAN12 (tetraspanin 12)
- SLC4A8 (solute carrier family 4 member 8)
- BTG2L (BTG anti-proliferation factor 2 like)
- ANKRD33B (ankyrin repeat domain 33B)
- SLC39A9 (solute carrier family 39 member 9)
- PCTP (phosphatidylcholine transfer protein)
- LIPA (lipase A, lysosomal acid type)
- SUN1 (Sad1 and UNC84 domain containing 1)
- GCNT1 (glucosaminyl (N-acetyl) transferase 1)
- FRMD5 (FERM domain containing 5)
- CCNJ (cyclin J)
- SLITRK6 (SLIT and NTRK like family member 6)
- ZFYVE1 (zinc finger FYVE-type containing 1)
- LOC107056693 (uncharacterized LOC107056693)
- PTPN1 (protein tyrosine phosphatase non-receptor type 1)
- INO80D (INO80 complex subunit D)
- GJC3 (gap junction protein gamma 3)
- ENPP1 (ectonucleotide pyrophosphatase/phosphodiesterase 1)
- ENPEP (glutamyl aminopeptidase)
- SBNO1 (strawberry notch homolog 1)
- IRF4 (interferon regulatory factor 4)
- ENTPD1 (ectonucleoside triphosphate diphosphohydrolase 1)
- PCGF6 (polycomb group ring finger 6)
- CCDC181 (coiled-coil domain containing 181)
- CDX4 (caudal type homeobox 4)
- PLEKHA8 (pleckstrin homology domain containing A8)
- NUFIP1 (NUFIP1, FMR1 interacting protein 1)
- LACTB (lactamase beta)
- DUS1L (dihydrouridine synthase 1 like)
- PLS3 (plastin 3)
- ALS2L (ALS2 C-terminal like)
- SEPTIN6 (septin 6)
- OSBPL9 (oxysterol binding protein like 9)
- TMEM37 (transmembrane protein 37)
- NHSL3 (NHS like 3)
- PLEKHH2 (pleckstrin homology, MyTH4 and FERM domain containing H2)
- NAGA (alpha-N-acetylgalactosaminidase)
- CASP6 (caspase 6)
- SEMA4D (semaphorin 4D)
- PPP4R3A (protein phosphatase 4 regulatory subunit 3A)
- PRIMPOL (primase and DNA directed polymerase)
- ZSWIM6 (zinc finger SWIM-type containing 6)
- RAPGEF5 (Rap guanine nucleotide exchange factor 5)
- KLF13 (Kruppel like factor 13)
- SEL1L (SEL1L ERAD E3 ligase adaptor subunit)

Transcript models since retired from RefSeq, score 80 or more (51):
XM_015285256, XM_015276125, XM_015276224, XM_015278889, XM_416296, XM_015278888, XM_015290085, XM_015295215, XM_015273944, XM_015273946, XM_015273951, XM_015296276, XM_015287395, XM_015287564, XM_015292919, XM_015273950, XM_015293610, XM_015292634, XM_015285073, XM_015293261, XM_015294324, XM_015275967, XM_015296332, XM_015292197, XM_015293609,
XM_015300384, XM_004947076, XM_015273947, XM_015290050, XM_015275963, XM_015287683, XM_004944798, XM_015294322, XM_004944797, XM_414421, XM_015287209, XM_015278887, XM_015293608, XM_015290325, XM_015275962, XM_015273948, XM_015276394, XM_015288400, XM_015295220, XM_015294320, XM_015278743, XM_015292629, XM_414501, XM_015300383, XM_426211,
XM_003640755
